retinitis pigmentosa 27
Homo sapiens, Alliance of Genome Resources disease annotations

A retinitis pigmentosa that has material basis in mutation in the NRL gene on chromosome 14q11.

Identifier: DOID:0110397
Synonyms: RP27
Parent terms: is a autosomal dominant disease; is a retinitis pigmentosa
Evidence codes: IAGP association of genotype and phenotype

Associated genes (1):
- NRL (neural retina leucine zipper): implicated, IAGP
